Organism: Gallus gallus
Source: Gene Ontology annotations
Aspect: molecular function
Evidence codes: IBA biological aspect of ancestor; IEA electronic annotation

Genes annotated directly (1):
- SLC39A8 (solute carrier family 39 member 8): enables, IBA; IEA

Genes annotated directly: enables, IBA (4):
SLC39A10 SLC39A12 SLC39A5 SLC39A6

Further genes annotated to more specific terms (6):
- SLC4A5 (solute carrier family 4 member 5)
- SLC4A10 (solute carrier family 4 member 10)
- SLC4A8 (solute carrier family 4 member 8)
- SLC4A9 (solute carrier family 4 member 9)
- SLC4A4 (solute carrier family 4 member 4)
- SLC4A7 (solute carrier family 4 member 7)

GO term: monoatomic cation:bicarbonate symporter activity
Enables the transfer of a solute or solutes from one side of a membrane to the other according to the reaction: monoatomic cation(out) + HCO3-(out) = monoatomic cation(in) + HCO3-(in).
Identifier: GO:0140410
Synonyms: monoatomic cation:hydrogencarbonate symporter activity
Parent terms: is a bicarbonate transmembrane transporter activity; is a solute:monoatomic cation symporter activity
Child terms with annotated genes: sodium:bicarbonate symporter activity (6); zinc:bicarbonate symporter activity (1)
